Organism: Homo sapiens
Source: UniBind robust binding sites (part 4 of 4)
Method: ChIP-seq peaks with a well-placed motif match, within 1000 bases of a transcription start site; from most of the collection's experiments

Genes with a site, most supported first, continued:
ENSG00000288868, ILDR1, FAM162A, MIX23, PARP9, DTX3L, PARP14, SLC49A4, SEC22A, CCDC14, ENO1P3, SLC12A8, ZNF148, ENSG00000289324, CHCHD6, MIR6825, TPRA1, RUVBL1, RPN1, LOC124900558, RAB7A, CIDECP2, AC108673.2, ISY1, ISY1-RAB43,
ENSG00000288996, CNBP, LOC105374101, ENSG00000206417, RPL32P3, MBD4, IFT122, LINC02014, ASTE1, NEK11, NUDT16, NUDT16-DT, MRPL3, LOC105374114, CPNE4, DNAJC13, UBA5, ACAD11, TF, SRPRB, AC080128.2, ENSG00000240006, ANAPC13, CEP63, ENSG00000288700,
EPHB1, MSL2, STAG1, STAG1-DT, SLC35G2, ARMC8, CEP70, FAIM, PIK3CB, ENSG00000242244, ENSG00000251137, MRPS22, RBP1, NMNAT3, SLC25A36, RASA2, ENSG00000279147, TFDP2, ATR, CHST2, AC018450.1, DIPK2A, RNA5SP144, ENSG00000287198, HLTF,
HLTF-AS1, TM4SF18, WWTR1, WWTR1-AS1, LOC101928105, P2RY12, RAP2B, AC117394.2, PLCH1, AC104472.1, LINC00881, CCNL1, RSRC1, LXN, IL12A, NMD3, PDCD10, SERPINI1, ENSG00000244039, PHC3, PRKCI, TNIK, ENSG00000279673, PLD1, LINC02068,
AC117465.1, ZMAT3, ZNF639, MTHFD2P7, ACTL6A, DNAJC19, AC021055.1, ATP11B, ENSG00000240063, DCUN1D1, MCCC1, LAMP3, KLHL6, YEATS2, DVL3, AP2M1, PSMD2, EIF4G1, FAM131A, CLCN2, POLR2H, MAGEF1, LOC107986163, LINC02069, MAP3K13,
LIPH, IGF2BP2, DNAJB11, TBCCD1, ST6GAL1, ENSG00000224187, TP63, IL1RAP, RN7SKP222, MB21D2, LINC02026, ENSG00000232874, ENSG00000289385, HES1, ATP13A3, ENSG00000233058, ENSG00000231770, LSG1, LINC01972, LINC01968, XXYLT1-AS1, XXYLT1-AS2, RN7SL36P, XXYLT1, PPP1R2,
SDHAP2, TNK2, PCYT1A, UBXN7, UBXN7-AS1, NAA50P2, ENSG00000225770, PIGX, CEP19, PAK2, SENP5, ENSG00000289446, NCBP2-AS1, MELTF, BDH1, AC024560.1, AC024560.5, DRC9, LMLN, ZNF141, ENSG00000248564, ENSG00000251535, AC079140.6, ZNF721, ABCA11P,
PCGF3-AS1, ENSG00000273179, MAEA, UVSSA, SLBP, NICOL1, RNF4, SH3BP2, HTT, HTT-AS, RPL7AP29, LYAR, ZBTB49, MSX1, AC113615.1, JAKMIP1-DT, WFS1, ENSG00000284847, TBC1D14, TADA2B, CFAP184, GRPEL1, GMPSP1, SH3TC1, WDR1,
RNA5SP155, ENSG00000289865, RAB28, ENSG00000246095, BOD1L1, MIR5091, CPEB2, CPEB2-DT, CC2D2A, FBXL5, ZBED11, ENSG00000288606, CD38, FGFBP2, LAP3, NCAPG, DCAF16, ADGRA3, DHX15, ATP5MGP3, ZCCHC4, ANAPC4, AL136537.1, PGM2, TBC1D1,
RNA5SP158, FAM114A1, MIR574, RFC1, UBE2K, RHOH, LINC02265, RBM47, NSUN7, TMEM33, ENSG00000249771, LOC124900848, GUF1, NFXL1, TEC, OCIAD2, SPATA18, SNORA26, DANCR, LOC107986281, MIR4449, AC110792.2, CHIC2, SRP72, ENSG00000289393,
REST, POLR2B, NOA1, IGFBP7, AC111197.1, RPS23P3, UBA6, UBA6-DT, YTHDC1, UGT2A3, UGT2B26P, UTP3, GRSF1, ADAMTS3, CXCL3, EREG, G3BP2, NUP54, ENSG00000286074, SCARB2, FAM47E, SHROOM3, SEPTIN11, ENSG00000289586, ENSG00000234036,
CCNI, ENSG00000289496, AC092674.1, PAQR3, ENSG00000249307, PRDM8, CFAP299, ENOPH1, HNRNPDL, SEC31A, COPS4, PLAC8, HELQ, MRPS18C, GPAT3, MAPK10, RPL6P13, AFF1, RNU6-112P, PPM1K, HERC5, PYURF, PIGY, PIGY-DT, HERC3,
ENSG00000248019, CCSER1, SMARCAD1, SMARCAD1-DT, STPG2, RAP1GDS1, ENSG00000289532, EIF4E, AC019131.1, LAMTOR3, SLC39A8, MANBA, SLC9B1, SLC9B2, CENPE, CXXC4-AS1, CXXC4, AC004053.1, PPA2, ENSG00000248778, NPNT, TBCK, AIMP1, PAPSS1, HADH,
RPL34, RPL34-DT, OSTC, LOC105377366, FAM241A, TIFA, ALPK1, ZGRF1, LARP7, SNHG8, SNORA24, SYNPO2, PDE5A, TNIP3, ANXA5, CCNA2, BBS12, ENSG00000224786, FGF2, AFG2A, NUDT6, ENSG00000250322, LINC01091, LARP1B, PGRMC2,
LOC101927259, LINC03140, MGARP, MAML3, SCOC, ENSG00000196951, CLGN, ENSG00000249806, GAB1, AC097658.3, OTUD4, ENSG00000151611, LSM6, SLC10A7, ENSG00000288998, AC092435.1, NR3C2, DCLK2, LRBA, SH3D19, TMEM154, ARFIP1, TIGD4, TMEM131L, TLR2,
DCHS2, MAP9, GUCY1B1, FNIP2, RAPGEF2, NAF1, KLHL2, TMEM192, SPOCK3, DDX60, AC080188.1, CLCN3, AC079768.2, AADAT, ENSG00000290017, SAP30, SAP30-DT, FBXO8, CEP44, SPCS3, SPCS3-AS1, ENSG00000289149, TEMN3-AS1, LINC02363, ENSG00000249096,
ENSG00000271538, CASP3, PRIMPOL, CENPU, ACSL1, ENSG00000286256, MIR3945HG, MIR3945, ENSG00000289139, SNX25, CFAP97, LRP2BP, ANKRD37, UFSP2, CFAP96, SORBS2-AS1, SORBS2, FRG1, FRG1-DT, SDHA, CCDC127, ENSG00000260774, ENSG00000286001, CEP72, ENSG00000249650,
SLC12A7, ENSG00000279908, ENSG00000271119, ENSG00000291055, MIR4277, ICE1, ICE1-DT, MED10, ENSG00000287031, NSUN2, SRD5A1, LINC02236, MIR4278, MTRR, FASTKD3, MARCHF6, MARCHF6-DT, LINC02213, ENSG00000279450, ENSG00000251196, RNU6-429P, TRIO, OTULIN, OTULIN-DT, MIR4637,
ZNF622, ENSG00000289112, BASP1, BASP1-AS1, CDH18, GUSBP1, AC106821.2, C5orf22, DROSHA, GOLPH3, ENSG00000272086, MTMR12, ZFR, TARS1, AMACR, ENSG00000289791, TTC23L, TTC23L-AS1, DNAJC21, ENSG00000250886, SKP2, LMBRD2, NADK2, SLC1A3, NIPBL,
NIPBL-DT, WDR70, RICTOR, ENSG00000289196, PRKAA1, ENSG00000288911, RPL37, FBXO4, ANXA2R, ANXA2R-AS1, HMGCS1, TMEM267, AC114956.3, C5orf34, AC114956.1, NNT, ENSG00000248092, AC093297.1, PELO, ITGA1, MOCS2, MOCS2-DT, ENSG00000249069, SNX18, GZMK,
ENSG00000251368, RNA5SP185, MAP3K1, LNCBRM, RAB3C, ZSWIM6, ENSG00000288936, ENSG00000249579, TRIM23, TRAPPC13, SHLD3, SGTB, ERBIN, ENSG00000269961, LOC124900212, LINC02997, RPL21P55, CENPH, ENSG00000280187, KGD4, CDK7, AK6, RAD17, TAF9, ENSG00000244717,
OCLN, MCCC2, TNPO1, ENSG00000249743, BTF3, ENSG00000272525, ANKRA2, UTP15, ARHGEF28, HEXB, ENC1, IQGAP2, ZBED3, ZBED3-AS1, PDE8B, OTP, AC108482.2, AP3B1, LHFPL2, ENSG00000249829, JMY, MTX3, SERINC5, ENSG00000288741, ZFYVE16,
ENSG00000289317, FAM151B, FAM151B-DT, MSH3, DHFR, ENSG00000248794, ZCCHC9, CKMT2-AS1, AC026726.1, RPS23, ENSG00000205464, FTH1P9, VCAN, COX7C, RN7SKP34, RASA1, CCNH, ENSG00000285190, TMEM161B, TMEM161B-DT, MEF2C-AS2, ENSG00000288740, LUCAT1, NR2F1-AS1, ARB2A,
ARB2A-DT, SLF1, KIAA0825, AC025766.1, ARSK, SKIC3, GLRX, GGCTP1, PCSK1, CAST, ERAP2, LNPEP, AC009126.1, RIOK2, AC008883.3, RGMB, PAM, EFNA5, ENSG00000272523, ENSG00000289260, FER, ENSG00000250441, AC091917.3, AC091917.1, SLC25A46,
CAMK4, STARD4-AS1, STARD4, NREP, DCP2, MCC, TRIM36, PGGT1B, AC008494.3, FEM1C, TICAM2, ENSG00000249249, TMED7, TMED7-TICAM2, ARL14EPL, COMMD10, ENSG00000271918, ENSG00000239528, ENSG00000249582, HSD17B4, SRFBP1, CEP120, ENSG00000248752, GRAMD2B, PHAX,
LMNB1, LMNB1-DT, MARCHF3, C5orf63, ENSG00000279446, MEGF10, MEGF10-DT, CTXN3, ISOC1, LYRM7, ENSG00000290020, CDC42SE2, RAD50, TH2LCRR, KIF3A, SHROOM1, ENSG00000287054, ZCCHC10, HSPA4, ENSG00000279691, AC113410.4, ENSG00000250244, ENSG00000250409, FSTL4, C5orf15,
VDAC1, AC008608.2, TCF7, SKP1, ENSG00000279469, ENSG00000250564, JADE2, TXNDC15, MACROH2A1, AC026691.1, VTRNA2-1, Vault-3, SMAD5, HNRNPA0, FAM13B, ENSG00000246323, AC113382.2, NME5, ENSG00000120709, CDC25C, KDM3B, EGR1, ENSG00000289267, CTNNA1, CTNNA1-AS1,
SIL1, ENSG00000280987, SNHG4, RNU5B-4P, STING1, CXXC5-AS1, NRG2, PURA, LOC124900193, ANKHD1, ANKHD1-DT, ANKHD1-EIF4EBP3, IK, NDUFA2, MIR3655, WDR55, VTRNA1-1, ENSG00000292256, VTRNA1-2, TAF7, ENSG00000288095, PCDHGB7, RELL2, HDAC3, RNF14,
SPRY4, LINC01844, NR3C1, ENSG00000249881, TCERG1, DPYSL3, FBXO38, ENSG00000247199, ADRB2, GRPEL2, ENSG00000285736, ENSG00000275871, MIR143, CSNK1A1, HMGXB3, TIGD6, ENSG00000286331, SYNPO-AS2, G3BP1, ATOX1, LOC100652758, GLRA1, GALNT10, AC008625.1, SAP30L,
LARP1, MRPL22, HAVCR2, ADAM19, RNU6-390P, THG1L, LSM11, LINC02227, EBF1, LINC02202, IL12B, ENSG00000249738, LINC01847, PWWP2A, ENSG00000253772, ZBED8, SLU7, GABRG2, ENSG00000250114, CCNG1, ENSG00000254186, ENSG00000253978, RARS1, PANK3, MIR218-2,
AC011389.2, SPDL1, DOCK2, LCP2, KCNMB1, ENSG00000253348, ENSG00000253445, DUSP1, LOC105377730, ENSG00000289170, RPL26L1, RPL26L1-AS1, ATP6V0E1, ENSG00000253428, CPLX2, ARL10, CDHR2, GPRIN1, ZNF346, FGFR4, GRK6, ENSG00000246334, PRR7, PDLIM7, DOK3,
DDX41, TMED9, PHYKPL, MSANTD5, AACSP1, ZNF354B, RUFY1, HNRNPH1, MGAT4B, SQSTM1, RNF130, LOC102725231, LINC00847, HEIH, ZFP62, BTNL8, ENSG00000250900, AC008443.4, AC008443.9, MIR4638, RACK1, SNORD95, ENSG00000285578, AL357054.4, FOXC1,
GMDS, GMDS-DT, LINC01600, LINC02521, WRNIP1, MIR4645, ENSG00000230438, ENSG00000232999, LINC01011, RIPK1, ENSG00000272277, PSMG4, SLC22A23, AL138831.2, ENSG00000288904, RPP40, LYRM4-AS1, PPP1R3G, FARS2, LYRM4, NRN1, ENSG00000279368, AL031123.5, AL136361.1, LOC105374901,
AL158817.1, AL139095.5, BLOC1S5, BLOC1S5-TXNDC5, EEF1E1, LOC105374910, ENSG00000265818, SLC35B3, ENSG00000285219, GCNT2, SMIM13, NEDD9, AL022724.3, EDN1, ENSG00000145979, ENSG00000289257, GFOD1, ENSG00000237786, MCUR1, RNU7-133P, ENSG00000285639, AL353152.2, JARID2, ENSG00000271888, JARID2-AS1,
ENSG00000217078, ENSG00000289863, SUMO2P13, FAM8A1, ENSG00000286885, E2F3, AL031767.1, LOC105374971, ALDH5A1, AL133268.3, CARMIL1, H3C1, H4C1, H4C2, H3C2, H2AC4, H1-2, HFE, H4C3, H2BC4, ENSG00000291336, H2AC6, H2BC5, ENSG00000289117, ENSG00000291338,
H2BC6, ENSG00000283064, H3C4, H2AC7, H2BC7, ENSG00000282988, H2BC8, H2AC8, H1-3, H4C6, BTN3A1, BTN1A1P1, LOC105374988, ABT1, ZNF322, H2BC11, H2AC11, POM121L2, AL009179.3, H4C11, H4C12, H1-5, H3C11, H3C12, RNU7-26P,
AL121944.1, ZSCAN16, ZKSCAN8, ENSG00000226314, ENSG00000176933, ZSCAN9, ZSCAN12, SCAND3, LINC01623, ENSG00000224157, TRIM27, OR2W1-AS1, ENSG00000251608, UBD, HLA-F, ENSG00000225864, ENSG00000270896, ENSG00000176998, HLA-V, HLA-H, ENSG00000230521, MCCD1P1, ENSG00000227262, HLA-K, HLA-A,
ENSG00000227766, POLR1H, POLR1HASP, ENSG00000278773, TRIM31, HLA-L, ENSG00000288805, LINC02569, GNL1, PRR3, MRPS18B, PPP1R10, ATAT1, C6orf136, DHX16, PPP1R18, NRM, TUBB, FLOT1, ENSG00000272273, IER3, DDR1, VARS2, HCG22, PSORS1C1,
TCF19, CCHCR1, HLA-C, ENSG00000288813, HLA-B, ENSG00000271581, MICA, ENSG00000288587, HCP5, ENSG00000233902, MICB, MICB-DT, LTA, ENSG00000289406, TNF, LTB, ABHD16A, CLIC1, MSH5, MSH5-SAPCD1, VARS1, HSPA1A, HSPA1L, ENSG00000289637, SNORD48,
SNHG32, ZBTB12, SKIC2, NELFE, ATF6B, PRRT1, PPT2, PPT2-EGFL8, LOC100507547, ENSG00000285085, RNF5, AGPAT1, AL662884.1, PBX2, GPSM3, ENSG00000225914, ENSG00000196301, HLA-DRB1, HLA-DQA1, HLA-DQB1, HLA-DOB, PSMB8-AS1, PSMB8, PSMB9, TAP1,
LINC03219, ENSG00000289559, HLA-DMB, HLA-DMA, ENSG00000248993, BRD2, AL645941.3, HLA-DPA1, SLC39A7, RNY4P10, RXRB, MIR219A1, RING1, ENSG00000288751, RGL2, ENSG00000289100, TAPBP, PHF1, CUTA, SYNGAP1, ZBTB9, ENSG00000274259, ITPR3, UQCC2, LEMD2,
SMIM29, SMIM29-AS1, RPS10, RPS10-NUDT3, ILRUN, RPS10P13, SNRPC, TCP11, PPARD, FKBP5, CLPSL1, DPRXP2, MAPK13, BNIP5, ETV7, ENSG00000224666, STK38, CDKN1A, PANDAR, PPIL1, PI16, MTCH1, CCDC167, ZFAND3-DT, LOC100128655,
KIF6, DAAM2-AS1, RNU6-643P, ENSG00000231102, ENSG00000124593, FRS3, PRICKLE4, TOMM6, BYSL, MED20, ENSG00000288721, CCND3, UBR2, ATP6V0CP3, PEX39, AL136304.1, PTK7, TTBK1, ABCC10, POLR1C, LRRC73, VEGFA, LINC03040, SCIRT, ENSG00000231881,
SLC29A1, HSP90AB1, SLC35B2, AARS2, SUPT3H, RN7SKP116, CENPQ, MMUT, MCM3, EFHC1, PAQR8, TRAM2, TRAM2-AS1, LOC730101, ELOVL5, AL034374.1, GCLC, LRRC1, LRRC1-DT, TINAG, ENSG00000231441, BEND6, KIAA1586, ZNF451, LINC00680,
LOC101927293, ENSG00000283352, ENSG00000219085, FAM135A, FAM135A-AS1, SDHAF4, AL096709.1, OGFRL1, CGAS, SLC17A5, CD109, CD109-AS1, FILIP1, SENP6, ENSG00000285401, IRAK1BP1, PHIP, AL356776.2, HMGN3, HMGN3-AS1, LCA5, AL391840.3, TTK, BCKDHB, AL122017.1,
IBTK, TPBG, ENSG00000286875, PGM3, RWDD2A, ME1, NT5E, SYNCRIP, SNHG5, ENSG00000218313, SLC35A1, ORC3, RARS2, AKIRIN2, RNGTT, ENSG00000289931, ENSG00000280277, RRAGD, MANEA, MANEA-DT, UFL1, ENSG00000233797, GPR63, NDUFAF4, MMS22L,
MIR2113HG, LIN28B, PREP, ENSG00000286084, ENSG00000284999, PRDM1, RN7SL47P, ATG5, RTN4IP1, QRSL1, MTRES1, AFG1L, RNU6-653P, SESN1, CEP57L1, SMPD2, PPIL6, MICAL1, ZBTB24, ZBTB24-DT, FIG4, AK9, GPR6, REV3L, TRAF3IP2-AS1,
TRAF3IP2, TUBE1, FAM229B, ENSG00000289198, HDAC2, ENSG00000228624, DSE, TSPYL4, TSPYL1, CALHM6, RWDD1, ENSG00000289304, KPNA5, VGLL2, ENSG00000287253, DCBLD1, GOPC, NUS1, ENSG00000289372, ENSG00000225549, MCM9, SMPDL3A, TPD52L1, HDDC2, TRMT11,
CENPW, ECHDC1, LAMA2, TMEM200A, AL583803.1, ENSG00000200895, ENSG00000219532, MOXD1, VNN3P, VNN2, TBPL1, HBS1L, LOC124901405, MYB, LOC124901407, AHI1, AHI1-DT, LOC101928373, MTFR2, BCLAF1, LOC124901408, IFNGR1, LINC02539, HEBP2, ENSG00000215878,
REPS1, LOC102723690, ENSG00000272446, TXLNB, CITED2, VTA1, NMBR, HIVEP2, ENSG00000232618, AIG1, ENSG00000229017, FUCA2, SF3B5, EPM2A, AL023806.1, RAB32, AL138916.1, ENSG00000217824, UST, ENSG00000219487, LATS1, LOC645967, LRP11-AS1, PLEKHG1, AL450344.3,
MTHFD1L, ZBTB2, ESR1, AL356311.1, FBXO5, AL080276.2, MTRF1L, TFB1M, ENSG00000287092, ENSG00000289830, AL355297.3, ARID1B, LOC115308161, ENSG00000218596, SYNJ2, TMEM181, ENSG00000218226, EZR-AS1, AL627422.2, LINC02901, RSPH3, TAGAP-AS1, LOC124901449, ACAT2, SOD2-OT1,
SOD2, MRPL18, TCP1, AL136225.1, ENSG00000112541, PRR18, LOC107986669, SFT2D1, LOC100289495, RPS6KA2, RNASET2, CCR6, GPR31, ERMARD, DYNLT2, DLL1, ENSG00000288970, PDGFA, DNAAF5, PRKAR1B, ADAP1, COX19, GPR146, CHLSN, ZFAND2A,
ZFAND2A-DT, MAFK, PSMG3, PSMG3-AS1, MAD1L1, NUDT1, MRM2, ENSG00000286192, IMMP1LP3, SNX8, EIF3B, IQCE, TTYH3, AMZ1, CARD11, AC092428.1, RNF216P1, WIPI2, TNRC18, ENSG00000290091, LINC02983, ACTB, ENSG00000235944, ENSG00000291099, EIF2AK1,
RAC1, DAGLB, KDELR2, INTS15, LOC124901582, ZNF316, ZNF12, MIOS, ENSG00000272894, GLCCI1, ENSG00000233108, LOC105375148, COXFA4, AC007029.1, ARL4A, AC006482.1, HDAC9, MACC1, GIRGL, SNHG26, MALSU1, RNU7-143P, FAM221A, AC006026.3, PALS2,
OSBPL3, SPMIP4, MIR148A, AC010719.1, CBX3, HNRNPA2B1, SNX10, HOXA1, HOTAIRM1, ENSG00000276528, ENSG00000274396, ENSG00000274864, ENSG00000277694, ENSG00000278020, ENSG00000278592, CREB5, PLEKHA8, GARS1, ENSG00000196295, ENSG00000290103, NT5C3A, ENSG00000224946, RN7SL132P, SEPTIN7, SEPTIN7-DT,
AOAH-IT1, ENSG00000290087, ELMO1, GPR141, ENSG00000290149, TRGVB, TRGV7, TRGV5P, TRG-AS1, TRGV5, TRGV3, TRGV1, POU6F2-AS1, YAE1-DT, YAE1, ENSG00000188185, ENSG00000290065, C7orf25, AC005537.1, COA1, BLVRA, POLR2J4, ENSG00000273432, ENSG00000290872, DBNL,
ENSG00000288746, POLM, TMED4, AC004938.2, OGDH, AC013436.1, PPIA, H2AZ2, H2AZ2-DT, PURB, AC004854.2, MYO1G, FASTKD4, SEPTIN7P2, ENSG00000291208, AC004870.2, UPP1, ABCA13, IKZF1, VOPP1, NIPSNAP2, ZNF138, ERV3-1, ENSG00000272693, LINC03006,
ASL, CRCP, ENSG00000290090, LINC00174, LINC03011, ENSG00000232546, TMEM248, ENSG00000291153, PMS2P4, AUTS2, CT66, POM121, AC211476.2, PMS2P7, STAG3L3, GTF2IP4, SPDYE10, NSUN5, FZD9, TBL2, BUD23, DNAJC30, STX1A, ABHD11, ELN,
LIMK1, EIF4H, GTF2IRD1, RNA5SP233, AC211433.2, GTF2I, ENSG00000242073, POM121C, PMS2P3, RHBDD2, ENSG00000235090, TMEM120A, STYXL1, MDH2, YWHAG, LINC03009, CCDC146, ENSG00000214439, ENSG00000291121, GSAP, ENSG00000273341, CD36, CACNA2D1, ENSG00000235243, SEMA3D,
ABCB4, ABCB1, AC003991.1, SRI, STEAP2, STEAP2-AS1, ENSG00000105793, ENSG00000280440, AC002456.1, TVP23CP1, MTERF1, LOC112267986, AKAP9, CYP51A1, CYP51A1-AS1, GATAD1, TMBIM7P, FAM133B, TFPI2, ENSG00000234695, AC003092.1, ENSG00000231170, SEM1, LMTK2, BRI3,
TMEM130, AC004893.3, ARPC1A, ENSG00000284292, LOC105375421, PDAP1, BUD31, ZNF394, ZKSCAN5, ZNF655, ENSG00000272647, LOC105375423, ZSCAN21, ZNF3, COPS6, TAF6, CNPY4, MIR4658, PMS2P1, ENSG00000272752, ENSG00000290682, PILRB, PILRA, ZCWPW1, ENSG00000289760,
PCOLCE-AS1, MOSPD3, SLC12A9, SLC12A9-AS1, TRIP6, MIR6875, SRRT, MUC12, TRIM56, SERPINE1, VGF, IFT22, MYL10, CUX1, ENSG00000280404, ENSG00000278586, SH2B2, PRKRIP1, ENSG00000290830, ORAI2, POLR2J, POLR2J3-UPK3BL2, POLR2J3, NAPEPLD, DPY19L2P2,
PSMC2, PUS7, EFCAB10, SYPL1, NAMPT, NAMPT-AS1, COG5, PNPLA8, DNAJB9, THAP5, LOC105375448, TMEM168, SMIM30, ENSG00000289630, CAV2, CAV2-DT, ST7-OT4, ST7-AS1, ENSG00000273571, ENSG00000273596, ENSG00000277583, ENSG00000288635, ENSG00000275054, WNT2, ENSG00000224136,
TSPAN12, FAM3C, CADPS2, WASL, WASL-DT, POT1, ENSG00000224897, GCC1, FSCN3, SND1, ENSG00000240790, ENSG00000273270, ENSG00000242588, GARIN1B, CALU, ATP6V1F, FLNC-AS1, LOC105375501, ENSG00000290319, CPA5, MKLN1, AC008264.2, LOC729998, MIR3654, CHCHD3,
RNU6-92P, SLC35B4, ENSG00000273297, AKR1B15, AC009542.1, MIR6509, WDR91, PTN, DGKI, ENSG00000289438, CREB3L2, IFT56, UBN2, LUC7L2, FMC1, FMC1-LUC7L2, HIPK2, TBXAS1, MRPS33, AGK, AGK-DT, DENND11, SSBP1, WEE2-AS1, PRSS3P1,
PRSS2, EPHB6, GSTK1, TCAF1, CUL1, AC005229.4, EZH2, ENSG00000286171, AC073140.2, PDIA4, ZNF786, ZNF282, LOC155060, ZNF746, ATP6V0E2, ATP6V0E2-AS1, ACTR3C, LRRC61, ENSG00000188707, REPIN1, ENSG00000289470, KCNH2, ABCB8, ASB10, RHEB,
PRKAG2, ENSG00000239911, GALNT11, ENSG00000236408, PAXIP1, PAXIP1-DT, HTR5A, AC099552.3, AC099552.5, LOC124901789, LINC00244, NOM1, MNX1, ENSG00000243479, DNAJB6, NCAPG2, FBXO25, ERICH1, AC245187.2, ENSG00000288580, AGPAT5, ENSG00000249898, FAM66B, ENSG00000289622, XKR6,
MTMR9, AF131216.4, GATA4, NEIL2, FDFT1, AC069185.1, ENSG00000255144, SGCZ, ZDHHC2, PDGFRL, AP006248.6, ASAH1, NAT1, ENSG00000253335, ATP6V1B2, DOK2, NPM2, FHIP2B, HR, REEP4, BMP1, POLR3D, MIR320A, SLC39A14, PDLIM2,
CCAR2, BIN3, LOC105379321, PEBP4-AS1, RHOBTB2, RHOBTB2-AS1, TNFRSF10B, TNFRSF10B-AS1, TNFRSF10C, CHMP7, SLC25A37, MIR6876, AC011726.3, DPYSL2, EPHX2, MIR3622B, ENSG00000279302, MIR3622A, ESCO2, RNU6-1276P, PBK, LOC100130612, MIR4287, ELP3, ZNF395,
INTS9, HMBOX1, LOC107986935, MIR3148, DCTN6, DCTN6-DT, PPP2CB, ENSG00000247134, POFUT3, PLPBP, BRF2, EIF4EBP1, ASH2L, DDHD2, AC084024.4, NSD3, AC087623.2, TACC1, AC067817.1, ADAM9, TM2D2, AC104393.1, SFRP1, GOLGA7, GINS4,
AC009630.2, AP3M2, AC103724.3, PLAT, POLB, VDAC3, POMK, ENSG00000248347, ENSG00000253817, SPIDR, MCM4, PRKDC, ENSG00000289275, LINC02947, LOC101929268, PPDPFL, SNTG1, PCMTD1, ENSG00000228801, AC064807.3, ATP6V1H, RP1, AC022679.2, TGS1, TMEM68,
LYN, AC018607.1, ENSG00000248578, BPNT2, UBXN2B, YTHDF3, ENSG00000270673, BHLHE22, CYP7B1, AC104232.3, ARMC1, AC084082.1, SGK3, ENSG00000245910, SLCO5A1, SLCO5A1-AS1, ENSG00000247570, ENSG00000287230, TRAM1, MSC, MSC-AS1, TMEM70, CASC9, HNF4G, PKIA,
ZC2HC1A, ENSG00000286675, LOC124901966, TPD52, ZFAND1, LRRCC1, E2F5, RBIS, CA13, ENSG00000258256, CA2, ENSG00000253549, CNGB3, RIPK2, OTUD6B, OTUD6B-AS1, VIRMA, VIRMA-DT, LOC100128548, RNU6-1209P, MIR3150BHG, MIR3150A, MIR3150B, UQCRB, UQCRB-AS1,
POP1, RIDA, STK3, COX6C, AC105328.1, POLR2K, ENSG00000253666, PABPC1, YWHAZ, ENSG00000202360, ZNF706, NCALD, MIR5680, ENSG00000253633, ENSG00000253320, ATP6V1C1, AP003550.1, FZD6, LOC105369147, CTHRC1, SLC25A32, DCAF13, LRP12, AC012564.1, OXR1,
ENSG00000253582, EIF3E, EMC2, TMEM74, SYBU, KCNV1, AC027451.1, RNA5SP276, RAD21, RAD21-AS1, EXT1, ENSG00000225885, SAMD12, TNFRSF11B, COLEC10, CCN3, DSCC1, DEPTOR, ENSG00000245330, SACK1A, C8orf76, NTAQ1, ATAD2, FAM91A1, TYW2,
NDUFB9, TATDN1, LINC00964, LOC105375743, ZNF572, NSMCE2, WASHC5, TRIB1, LINC02964, RNU6-442P, PCAT2, MYC, RNVU1-32, CYRIB, ENSG00000253720, MIR5194, AF230666.1, ENSG00000278454, ZFAT, AC083843.2, ENSG00000280326, PTK2, PTP4A3, TSNARE1, AC134682.1,
JRK, LY6E, ENSG00000247317, ENSG00000291308, ZFP41, ENSG00000264668, GLI4, ZNF696, ENSG00000272172, GSDMD, LOC100310756, MROH6, NAPRT, ENSG00000279605, ZNF623, SCRIB, PUF60, ENSG00000287222, NRBP2, OPLAH, HGH1, MROH1, FBXL6, SLC52A2, ADCK5,
TONSL, PPP1R16A, GPT, SLC33A2, RN7SL395P, AF235103.3, ZNF16, ZNF252P-AS1, ZNF252P, ZNG1A, KANK1, LOC124902108, SMARCA2, PUM3, ENSG00000289552, AL354977.2, AL137071.1, SLC1A1, SPATA6L, AK3, AL353151.2, JAK2, AL162253.1, RIC1, INCR1,
BRD10, MIR4665, ENSG00000228132, GLDC, MAHAC, AL513412.1, RPL7AP47, NFIB, PSIP1, LINC03041, SAXO1, RRAGA, HAUS6, RPS6, AL591222.1, FOCAD, FOCAD-AS1, HACD4, IFNB1, KLHL9, IFNE, MTAP, ENSG00000264545, CAAP1, IFT74,
IFT74-AS1, REXO6P, C9orf72, LINGO2, TOPORS, TZMP1, ENSG00000288684, SMU1, CHMP5, BAG1, NFX1, UBE2R2, UBAP2, RN7SKP114, ENSG00000288949, DCAF12, DNAI1, FAM219A, CCL19, ENSG00000279489, VCP, TPM2, GBA2, RGP1, SPAG8,
TMEM8B, HINT2, OR2AM1P, CLTA, MELK, AL512604.3, EBLN3P, RNU6-677P, ZBTB5, TRMT10B, DCAF10, ALDH1B1, ENSG00000283246, FRG1HP, PGM5P2, LOC124906869, RNA5SP283, LINC01410, AL512625.3, ENSG00000184523, AL512625.2, ZNF658, FXN, ENSG00000285130, APBA1,
AL162412.1, PTAR1, SMC5, ENSG00000268364, ENSG00000289159, TRPM3, ABHD17B, C9orf85, ZFAND5, ENSG00000288865, LOC101927234, NMRK1, VPS13A, VPS13A-AS1, CEP78, ENSG00000289440, TLE4, RNU4-15P, KIF27, QNG1, HNRNPK, RMI1, SLC28A3, AGTPBP1, NAA35,
GOLM1, ISCA1, SEMA4D, ENSG00000285907, GADD45G, SYK, IARS1, IPPK, SUSD3, AL390760.1, FAM120AOS, ENSG00000289031, PHF2, PTCH1, AL161729.1, PRXL2C, ENSG00000233820, ZNF510, ZNF782, AL590705.1, ENSG00000254483, SUGT1P4-STRA6LP, MIR1302-8, TMOD1, TSTD2,
NCBP1, TRMO, AL499604.1, ANP32B, SEC61B, ALG2, ENSG00000277828, AL359710.1, STX17, ENSG00000255145, TEX10, MSANTD3, SMC2, NIPSNAP3B, SLC44A1, FSD1L, FKTN, FKTN-AS1, ENSG00000279609, TMEM38B, RAD23B, AL359552.1, TMEM245, TXN, ENSG00000232896,
RPS21P5, RNU6-432P, LOC105376219, ECPAS, SUSD1, ENSG00000225513, PTBP3, HSDL2, KIAA1958, ENSG00000230185, SLC31A2, PRPF4, CDC26, BSPRY, HDHD3, ATP6V1G1, TMEM268, TNFSF15, DELEC1, TLR4, ENSG00000285082, PSMD5, PHF19, STOM, LOC102723324,
DAB2IP, TTLL11, NDUFA8, MORN5, PTGS1, RC3H2, ZBTB6, RABGAP1, ENSG00000286718, AC006450.1, OLFML2A, RPL35, ARPC5L, ENSG00000289285, RABEPK, GAPVD1, RN7SL30P, MAPKAP1, ZBTB43, RALGPS1, SLC2A8, TTC16, PTRH1, TOR2A, SH2D3C,
CDK9, MIR3960, MIR2861, FPGS, MIR4672, PTGES2, BBLN, CIZ1, TRUB2, COQ4, SLC27A4, URM1, CERCAM, SET, ENSG00000234705, ZDHHC12, ENSG00000223478, LRRC8A, KYAT1, NUP188, DOLK, SH3GLB2, MIGA2, CRAT, PTPA,
ENSG00000179082, NTMT1, UBE2V1P4, TOR1B, C9orf78, USP20, FUBP3, ABL1, LOC128092248, FAM78A, POMT1, SETX, TTF1, AL445645.1, TSC1, GFI1B, SURF6, SURF1, SURF2, SURF4, STKLD1, CACFD1, SLC2A6, ADAMTSL2, SARDH,
VAV2, BRD3OS, RNU6ATAC, LOC105376314, PPP1R26, MRPS2, PIERCE1, UBAC1, QSOX2, DNLZ, SNHG7, LCN10, AJM1, EDF1, TRAF2, MIR4479, UAP1L1, TMEM203, NDOR1, RNF208, TOR4A, BX255925.1, MIR7114, PNPLA7, MRPL41,
DPH7, ARRDC1-AS1, MIR602, MT-CO1, MT-TW, MT-TA, MT-TN, MT-TC, MT-TY, MT-ND3, MT-CO3, MT-TG, MT-TR, MT-ND4L, MT-ND6, MT-CYB, MT-TE, MT-TT, MT-TP, GTPBP6, AL672277.1, SLC25A6, ENSG00000169093, AKAP17A, ENSG00000289620,
ENSG00000169084, ZBED1, CD99P1, MIR6089, LINC03112, CD99, STS, TBL1X, CLCN4, MID1, HCCS, HCCS-DT, MSL3, TLR7, ENSG00000288817, TMSB4X, ENSG00000289959, AC079171.1, LINC02154, RAB9A, OFD1, TRAPPC2, GEMIN8, GLRA2, ASB9,
PIGA, AP1S2, TXLNG, MIR4768, SCML1, SCML2, CDKL5, PHKA2, ENSG00000286724, MBTPS2, PRDX4, SAT1, SAT1-DT, LOC127933115, CXorf58, APOO, KLHL15, ZFX, ZFX-AS1, POLA1, MAGEB1, GK, ENSG00000277876, DMD, RPGR,
MID1IP1, AF241728.2, ENSG00000270759, ENSG00000289570, RNU7-164P, CXorf38, USP9X, DDX3X, NYX, FUNDC1, KDM6A, KRABD4, SLC9A7, RP2, JADE3, CDK16, ZNF41, ENSG00000196741, TIMP1, MIR4769, SYN1, CFP, ENSG00000283743, ELK1, UXT,
UXT-AS1, ZNF81, RPL7P57, ZNF182, SPACA5, PORCN, PORCN-DT, TBC1D25, RBM3, AC115618.1, WDR13, AC231533.1, HDAC6, PQBP1, TIMM17B, WDR45, GPKOW, PLP2, PPP1R3F, USP27X-DT, USP27X, HSD17B10, HUWE1, WNK3, APEX2,
VCF2, MTCO1P52, MAGEH1, MIR4536-2, MIR4536-1, FAAH2, LOC128031833, MIR223HG, HEPH, EDA2R, EFNB1, DLG3-AS1, TAF1, OGT, CXCR3, RPS4X, AARSD1P1, NEXMIF, TAF9B, P2RY10, ITM2A, TENT5D, CHMP1B2P, AL022151.1, DIAPH2,
CSTF2, NOX1, TRMT2B, GLA, HNRNPH2, ENSG00000234345, TMSB15B, ENSG00000231728, ENSG00000288597, ZCCHC18, ENSG00000289923, TSC22D3, PSMD10, ATG4A, NXT2, TMEM164, ENSG00000228042, ALG13, LHFPL1, AMOT, RNU6-648P, PLS3, DANT2, WDR44, DOCK11,
IL13RA1, LINC01285, UBE2A, MIR766, SEPTIN6, ENSG00000279601, RNF113A, NDUFA1, NKAP, ENSG00000282933, ZBTB33, ENSG00000237025, SH2D1A, SASH3, UTP14A, AIFM1, AL139234.1, ZNF280C, ENSG00000228089, STK26, MBNL3, MIR450A1, MIR450A2, MIR450B, HTATSF1,
TMEM185A, LOC100420321, EOLA2, EOLA2-DT, MTM1, VMA21, AF274853.1, ABCD1, BCAP31, ENSG00000284987, ARHGAP4, HCFC1-AS1, MECP2, G6PD, IKBKG, F8, H2AB1, F8A1, ENSG00000235991, CLIC2, ENSG00000235857

Transcription factor: RELB (RELB proto-oncogene, NF-kB subunit)
